# conditioned taste aversion

Organism: Rattus norvegicus
Source: Gene Ontology annotations
Aspect: biological process
Evidence codes: IEP expression pattern; IMP mutant phenotype; ISO sequence orthology

A conditioned aversion to a specific chemical compound as a result of that compound being coupled with a noxious stimulus.

Genes annotated directly (3):
- Ahr (aryl hydrocarbon receptor): involved in, IMP PMID:30769105
- Fos (Fos proto-oncogene, AP-1 transcription factor subunit): involved in, IEP PMID:18374904
- Fosl2 (FOS like 2, AP-1 transcription factor subunit): involved in, IEP PMID:18374904

Genes annotated directly: acts upstream of or within, ISO (5):
Chrnb2 Drd1 Grin1 Grm7 Tbr1

Identifier: GO:0001661
Parent terms: is a feeding behavior; is a associative learning
